# actin filament-based process (GO:0030029)

Organism: Mus musculus
Source: miEAA, GO Annotations indirect mature

microRNAs (8):
mmu-miR-7b-5p, mmu-miR-149-5p, mmu-miR-126a-5p, mmu-miR-340-5p, mmu-miR-30e-5p, mmu-miR-17-5p, mmu-miR-223-3p, mmu-miR-377-3p
